Organism: Canis lupus familiaris
Source: Gene Ontology annotations
Aspect: biological process
Evidence codes: IEA electronic annotation

Genes annotated directly (1):
- PHYH: involved in, IEA

GO term: methyl-branched fatty acid metabolic process
The chemical reactions and pathways involving methyl-branched fatty acids, aliphatic monocarboxylic acids with methyl branches on the main chain.
Identifier: GO:0097089
Synonyms: methyl-branched fatty acid metabolism
Parent terms: is a fatty acid metabolic process
